# vindesine pharmacodynamics pathway

Organism: Rattus norvegicus
Source: Rat Genome Database Pathway Ontology annotations
Evidence codes: ISO sequence orthology

The pathway of vindesine-target interaction and of the biochemical or physiological responses to drug. The drug interacts with tubulin and disrupts microtubules function, particularly those at the mitotic spindle. Genetic variations can cause differences in the response of the organism to the drug.

Genes annotated directly: ISO from SMPDB (10):
Abcc10, Abcc2, Tp53, Tuba1b, Abcc1, Cdkn1a, Abcc3, Abcb1a, Tubb1, Ralbp1

Identifier: PW:0001682
Parent terms: is a vindesine drug pathway
